Organism: Homo sapiens
Source: DisGeNET, all sources
Class: Disease or Syndrome

Score 0.3 or more (1):
- MBL2 (mannose binding lectin 2)

Score below 0.1, mostly text-mined (24):
- MBL3P (mannose-binding lectin family member 3, pseudogene)
- COPD (Pulmonary disease, chronic obstructive, severe early-onset)
- FCN2 (ficolin 2)
- C5AR1 (complement C5a receptor 1)
- CRP (C-reactive protein)
- CTAA1 (cataract, anterior polar 1)
- CXCL1 (C-X-C motif chemokine ligand 1)
- CXCL2 (C-X-C motif chemokine ligand 2)
- IL9 (interleukin 9)
- LNPEP (leucyl and cystinyl aminopeptidase)
- PDGFB (platelet derived growth factor subunit B)
- SERPINB6 (serpin family B member 6)
- MASP1 (MBL associated serine protease 1)
- PTGS2 (prostaglandin-endoperoxide synthase 2)
- CCL5 (C-C motif chemokine ligand 5)
- TLR4 (toll like receptor 4)
- HACD1 (3-hydroxyacyl-CoA dehydratase 1)
- CAP1 (cyclase associated actin cytoskeleton regulatory protein 1)
- SORBS1 (sorbin and SH3 domain containing 1)
- MASP2 (MBL associated serine protease 2)
- BRD4 (bromodomain containing 4)
- SETD2 (SET domain containing 2, histone lysine methyltransferase)
- PRPF40A (pre-mRNA processing factor 40A)
- NOD2 (nucleotide binding oligomerization domain containing 2)

Disease: Mannose-Binding Protein Deficiency
UMLS: C3280586
